PMC9561106-DataSheet3.XLSX-GO Biological Processes Down-Genes
Homo sapiens, Enrichr library Rummagene signatures

Study: PMC9561106
Set type: gene sets mined from supplementary tables of open-access papers
Resource: https://rummagene.com/

Labelled down (18):
ALPL CFAP53 CLDN4 CYP11A1 FABP1 FCMR FOLH1 FOLH1B HSD17B2 ITGB1BP2 MYB NALCN NOXO1 OR2C1 PROM2 SLC22A16 SLC38A5 UCN2
